GO0004620 phospholipase activity
Homo sapiens, miEAA, miRWalk GO mature

microRNAs (7):
- hsa-let-7b-5p
- hsa-miR-1-3p
- hsa-miR-138-5p
- hsa-miR-148b-3p
- hsa-miR-155-5p
- hsa-miR-29a-3p
- hsa-miR-335-5p
